KLF3 (KLF transcription factor 3)
Homo sapiens, ChEA3 tissue library, prostate

Content: genes co-expressed with the factor in samples of this tissue

Co-expressed genes (300):
KDM7A, IKZF2, ATXN7, INO80D, SOS1, HECA, USP53, NIPBL, STK17B, BACH1, RESF1, ARAP2, RASA2, TET2, MTUS1, TAB2, UTY, FRMD4B, AFF1, LYST, RAPGEF2, PELI1, BRAF, LATS1, FOXO1,
GSAP, BRWD3, GOLGA4, USP34, ZNF292, MGAT4A, IL6ST, MAP3K2, COG5, MORC3, HIVEP1, CYLD, SMG1, NLGN4Y, RC3H1, RNF144B, RBM47, SLMAP, LRRTM2, STAM2, STRN, SGMS2, RGPD6, PTPN13, HIPK3,
USF3, PNRC1, CRYBG1, CDC50B, AFTPH, CREBRF, SETX, GAB1, LRRC4, PHF3, RNF217, ARHGAP12, VPS36, EPC2, AC016549.1, TAB3, GOLGB1, ANKRD50, XRN1, NDUFS5P1, FBXO32, TPM4, ELF2, RICTOR, SATB1,
ZNF655, NFE2L2, RUFY3, APOL6, REL, CPEB2, TCP11L2, NEDD9, SMAD4, GCC2, HOOK3, INTS6, RNF152, ETV6, MFSD6, ATP8B1, RNF149, SLC7A2, SH3YL1, ATXN1, PHACTR2, ARID5B, REV1, BLTP1, CNOT4,
PARP8, TMEM106B, SESTD1, DOCK9, FBXO11, NFKBIZ, CCSER1, SCAF8, VMP1, CCSER2, PRDM1, MYO9A, FAM135A, DNAJC3, ZSWIM6, PELI2, NFAT5, PIK3CA, TMF1, GAREM1, PLEKHA1, GFPT1, DST, DMTF1, FMN1,
AAK1, BMP2K, TMCC1, MTMR10, AFF4, DIS3, BCL2, AFDN, RASSF6, GNAQ, NCOA3, SH3D19, UBN2, PLAGL1, TGIF1, RAB3IP, RGPD5, RNF103, DICER1, SLK, RORA, CBLB, DDX17, ARHGAP21, DYRK1A,
TMEM87B, SOD2, LPAR6, DPY19L3, KDM4C, KLF6, PIBF1, CYP1B1, HELZ, PJA2, VPS13C, ITGB8, PHC3, RP11-393I2.2, PDLIM5, DENND4A, FCHO2, ZNF662, XBP1, EP300, ZNF507, CFLAR, LPP, CCNC, CLIP1,
FRYL, NSUN7, MAML2, TMEM181, CEP350, ZNF407, TIPARP, C9orf72, PAPOLG, FAT1, NHLRC2, MEF2A, PPM1B, STEAP4, PTPN3, CHD7, ZNF704, TC2N, MED13L, FABP5P5, GPCPD1, ARHGAP26, NFIB, CHD9, RP11-123N4.4,
ZFX, AIG1P1, CAB39, TRIM2, LRRC1, GNE, SYNJ2, KIF13B, SH3BGRL2, DOP1A, NFIL3, ANKRD12, TNFAIP3, FOXP1, LRCH1, KLF4, SORBS2, CDK6, CRYBG3, N4BP2, TLK1, TRIP12, KMT2E, WDFY3, RP11-274B21.1,
SETD2, CCDC186, CREB3L2, ARIH1, LNPEP, CD302, PGAP1, ARID1B, TENT5A, ADAMTS9, ABI2, MAP3K1, BIRC6, RP1-37M3.8, CDKL5, EGR1, SECISBP2, MED13, DMXL1, CPLANE1, NF1, TENT2, RFFL, BAZ2B, TMEM178B,
DDX3Y, DNAJC10, CLK4, FMNL2, PM20D2, RASGEF1B, CLIC6, PRSS48, STX7, NOTCH2NLA, MAST4, RP11-437B10.1, KMT2C, COBLL1, ZNF493, ZFP3, NIPAL2, EXOC6B, UBE2J1, ELF1, ATAD2B, FBXL4, LRRFIP1, STON1, FNTA,
CHD2, RALGAPB, FNIP1, OMG, ABCA5, RHOQ, LRRFIP2, IL1R1, USP6NL, TSC22D1, ZFP36, ATP8A1, GCNT7, IRF2, ALPK1, C3orf52, RFX3, PCMTD1, KMT2A, AUTS2, GPM6B, THADA, ZNF880, ZNF587B, KIAA1217
